Disease: hepatic angiomyolipoma
Species: Drosophila melanogaster
Database: Alliance of Genome Resources disease annotations
Identifier: DOID:3317
Parent terms: is a angiomyolipoma; is a liver benign neoplasm
Evidence codes: IEA electronic annotation

Associated genes (1):
- gig (gigas): implicated via orthology, IEA based on TSC2 (Hsa), Tsc2 (Rno)
